Organism: Rattus norvegicus
Source: Gene Ontology annotations
Aspect: biological process
Evidence codes: ISO sequence orthology

Genes annotated directly: acts upstream of or within, ISO (4):
Hpgds, Prdx4, Ptgdr2, Ptgds

GO term: negative regulation of male germ cell proliferation
Any process that stops, prevents or reduces the frequency, rate or extent of male germ cell proliferation.
Identifier: GO:2000255
Parent terms: is a negative regulation of germ cell proliferation; is a negative regulation of reproductive process; is a regulation of male germ cell proliferation
Regulates: negatively regulates male germ cell proliferation
